Set: MP:0001806 decreased IgM level
Species: Mus musculus
Database: Enrichr library MGI Mammalian Phenotype 2017
Set type: genes associated with a phenotype

Genes (85):
- Arhgef1 (Rho guanine nucleotide exchange factor 1)
- Arid3a (AT-rich interaction domain 3A)
- Dok1 (docking protein 1)
- Atp11c (ATPase, class VI, type 11C)
- Batf (basic leucine zipper transcription factor, ATF-like)
- Bcl10 (B cell leukemia/lymphoma 10)
- Bcl6 (B cell leukemia/lymphoma 6)
- Blnk (B cell linker)
- Bmi1 (Bmi1 proto-oncogene, polycomb ring finger)
- Btk (Bruton agammaglobulinemia tyrosine kinase)
- Cd19 (CD19 antigen)
- Cd22 (CD22 antigen)
- Cd4 (CD4 antigen)
- Cd40 (CD40 antigen)
- Cd74 (CD74 antigen (invariant polypeptide of major histocompatibility complex, class II antigen-associated))
- Cd79a (CD79A antigen (immunoglobulin-associated alpha))
- Cd83 (CD83 antigen)
- Ctss (cathepsin S)
- Cyld (CYLD lysine 63 deubiquitinase)
- Dapp1 (dual adaptor for phosphotyrosine and 3-phosphoinositides 1)
- Dbnl (drebrin-like)
- Cr2 (complement receptor 2)
- Dock8 (dedicator of cytokinesis 8)
- Ebf1 (early B cell factor 1)
- Hdac6 (histone deacetylase 6)
- HLA-DQB1
- Hoxc4 (homeobox C4)
- Hr (Hr, lysine demethylase and nuclear receptor corepressor)
- Hrh1 (histamine receptor H1)
- Icosl (icos ligand)
- Ifng (interferon gamma)
- Igh-J (immunoglobulin heavy chain, joining region)
- Ighm (immunoglobulin heavy constant mu)
- Ikzf3 (IKAROS family zinc finger 3)
- Il15 (interleukin 15)
- Il2rg (interleukin 2 receptor, gamma chain)
- Il4 (interleukin 4)
- Il5ra (interleukin 5 receptor, alpha)
- Irf4 (interferon regulatory factor 4)
- Jchain (immunoglobulin joining chain)
- Lig4 (ligase IV, DNA, ATP-dependent)
- Lyn (Lyn proto-oncogene, Src family tyrosine kinase)
- Malt1 (MALT1 paracaspase)
- Map3k14 (mitogen-activated protein kinase kinase kinase 14)
- Map4k3 (mitogen-activated protein kinase kinase kinase kinase 3)
- Mark2 (MAP/microtubule affinity regulating kinase 2)
- Mir155 (microRNA 155)
- Mtor (mechanistic target of rapamycin kinase)
- Nfkb1 (nuclear factor of kappa light polypeptide gene enhancer in B cells 1, p105)
- Nfkb2 (nuclear factor of kappa light polypeptide gene enhancer in B cells 2, p49/p100)
- Nipal3 (NIPA-like domain containing 3)
- Pax5 (paired box 5)
- Pik3cd (phosphatidylinositol-4,5-bisphosphate 3-kinase catalytic subunit delta)
- Pitx3 (paired-like homeodomain transcription factor 3)
- Plcg2 (phospholipase C, gamma 2)
- Polq (polymerase (DNA directed), theta)
- Pou2f2 (POU domain, class 2, transcription factor 2)
- Prkcb (protein kinase C, beta)
- Prkd2 (protein kinase D2)
- Prkdc (protein kinase, DNA activated, catalytic polypeptide)
- Ptpn6 (protein tyrosine phosphatase, non-receptor type 6)
- Pttg1 (pituitary tumor-transforming gene 1)
- Rac2 (Rac family small GTPase 2)
- Rag1 (recombination activating 1)
- Rel (Rel proto-oncogene, NFKB subunit)
- Rfx5 (regulatory factor X, 5 (influences HLA class II expression))
- Rorc (RAR-related orphan receptor gamma)
- Ruvbl2 (RuvB-like AAA ATPase 2)
- Sash3 (SAM and SH3 domain containing 3)
- Cd36 (CD36 molecule)
- Sfn (stratifin)
- Sh3bp2 (SH3-domain binding protein 2)
- Siglec1 (sialic acid binding Ig-like lectin 1, sialoadhesin)
- Sppl2a (signal peptide peptidase like 2A)
- Stat6 (signal transducer and activator of transcription 6)
- Tlr7 (toll-like receptor 7)
- Tnfrsf13b (tumor necrosis factor receptor superfamily, member 13b)
- Tnfrsf13c (tumor necrosis factor receptor superfamily, member 13c)
- Tnfsf13 (tumor necrosis factor (ligand) superfamily, member 13)
- Tnfsf13b (tumor necrosis factor (ligand) superfamily, member 13b)
- Traf5 (TNF receptor-associated factor 5)
- Vav2 (vav guanine nucleotide exchange factor 2)
- Blm (Bloom syndrome, RecQ like helicase)
- Xrcc6 (X-ray repair cross complementing 6)
- Zeb1 (zinc finger E-box binding homeobox 1)
